Organism: Escherichia coli K-12
Source: Gene Ontology annotations
Aspect: biological process
Evidence codes: EXP inferred from experiment; IDA direct assay; IEA electronic annotation

Genes annotated directly (5):
- alsA (D-allose ABC transporter ATP binding subunit): involved in, IEA
- araH (arabinose ABC transporter membrane subunit): acts upstream of or within, EXP PMID:2656640
- fucP (L-fucose:H(+) symporter): acts upstream of or within, IDA PMID:2829831
- ompL (putative outer membrane porin L): acts upstream of or within, IDA PMID:11080145
- rbsA (ribose ABC transporter ATP binding subunit): involved in, IEA

Further genes annotated to more specific terms (3):
araE araF araG

GO term: arabinose transmembrane transport
The process in which arabinose, a pentose monosaccharide that occurs in both D and L configurations, is transported across a lipid bilayer, from one side of a membrane to the other.
Identifier: GO:0015751
Parent terms: is a pentose transmembrane transport
Child terms with annotated genes: L-arabinose transmembrane transport (4)
